# Rh isoimmunization

Organism: Danio rerio
Source: Alliance of Genome Resources disease annotations
Evidence codes: IEA electronic annotation

Associated genes (1):
- rhd (Rh blood group, D antigen): implicated via orthology, IEA based on RHD (Hsa)

Identifier: DOID:4175
Synonyms: maternal alloimmunization; pregnancy induced alloimmunization; Rh incompatibility affecting management of mother
Parent terms: is a blood group incompatibility; is a hematopoietic system disease
